# autosomal recessive intellectual developmental disorder 39

Organism: Rattus norvegicus
Source: Alliance of Genome Resources disease annotations
Evidence codes: IEA electronic annotation

An autosomal recessive intellectual developmental disorder that has material basis in homozygous mutation in the TTI2 gene on chromosome 8p12.

Associated genes (1):
- Tti2 (TELO2 interacting protein 2): implicated via orthology, IEA based on TTI2 (Hsa)

Identifier: DOID:0081204
Synonyms: Mental Retardation, Autosomal Recessive 39; MRT39; SEVERE INTELLECTUAL DISABILITY-SHORT STATURE-BEHAVIORAL ABNORMALITIES-FACIAL DYSMORPHISM SYNDROME; TTI2-RELATED CONDITION
Parent terms: is a autosomal recessive intellectual developmental disorder
